# Formyl peptide receptor-related

Organism: Homo sapiens
Source: Harmonizome dataset InterPro Predicted Protein Domain Annotations
Set type: protein domain
Association: protein-protein domain associations by sequence similarity to domain signatures
Measurement: association by computational motif search

Genes (8):
- C3AR1 (complement C3a receptor 1)
- C5AR1 (complement C5a receptor 1)
- C5AR2 (complement C5a receptor 2)
- FPR1 (formyl peptide receptor 1)
- FPR2 (formyl peptide receptor 2)
- FPR3 (formyl peptide receptor 3)
- GPR32 (G protein-coupled receptor 32)
- GPR33 (G protein-coupled receptor 33)

Link: https://www.ebi.ac.uk/interpro/entry/IPR000826
